microRNA set: Pin1
Species: Mus musculus
Database: miEAA, miRTarBase mature

microRNAs (16):
- mmu-miR-804
- mmu-miR-34a-5p
- mmu-miR-449a-5p
- mmu-miR-3084-3p
- mmu-miR-706
- mmu-miR-449b
- mmu-miR-34b-5p
- mmu-miR-5135
- mmu-miR-34c-5p
- mmu-miR-5107-5p
- mmu-miR-298-5p
- mmu-miR-665-3p
- mmu-miR-3089-5p
- mmu-miR-449c-5p
- mmu-miR-1195
- mmu-miR-709
